# positive regulation of vascular endothelial growth factor receptor signaling pathway (GO:0030949)

Organism: Homo sapiens
Source: miEAA, GO Annotations indirect mature

microRNAs (280):
hsa-let-7a-5p hsa-let-7b-5p hsa-let-7c-5p hsa-miR-106a-3p hsa-miR-106a-5p hsa-miR-106b-3p hsa-miR-106b-5p hsa-miR-107 hsa-miR-1227-3p hsa-miR-1229-3p hsa-miR-124-3p hsa-miR-1245a hsa-miR-1248 hsa-miR-1253 hsa-miR-1261 hsa-miR-1273h-5p hsa-miR-1295b-5p hsa-miR-1304-3p hsa-miR-130a-3p hsa-miR-130b-3p hsa-miR-130b-5p hsa-miR-1322 hsa-miR-138-1-3p hsa-miR-138-5p hsa-miR-142-5p
hsa-miR-145-5p hsa-miR-1468-3p hsa-miR-148a-3p hsa-miR-148b-3p hsa-miR-149-3p hsa-miR-151a-3p hsa-miR-152-3p hsa-miR-153-5p hsa-miR-1537-5p hsa-miR-155-5p hsa-miR-17-3p hsa-miR-17-5p hsa-miR-183-5p hsa-miR-184 hsa-miR-186-5p hsa-miR-18a-5p hsa-miR-18b-5p hsa-miR-1910-3p hsa-miR-1912-3p hsa-miR-192-5p hsa-miR-197-3p hsa-miR-199a-5p hsa-miR-199b-5p hsa-miR-19a-3p hsa-miR-19b-3p
hsa-miR-200c-5p hsa-miR-204-5p hsa-miR-205-5p hsa-miR-20a-5p hsa-miR-20b-5p hsa-miR-21-5p hsa-miR-210-3p hsa-miR-217-5p hsa-miR-218-5p hsa-miR-22-3p hsa-miR-221-3p hsa-miR-222-3p hsa-miR-222-5p hsa-miR-24-3p hsa-miR-2682-5p hsa-miR-26a-5p hsa-miR-26b-5p hsa-miR-27a-3p hsa-miR-298 hsa-miR-299-5p hsa-miR-300 hsa-miR-301a-3p hsa-miR-301b-3p hsa-miR-302a-3p hsa-miR-302b-3p
hsa-miR-302c-3p hsa-miR-302d-3p hsa-miR-302e hsa-miR-3065-3p hsa-miR-3074-3p hsa-miR-30a-3p hsa-miR-30a-5p hsa-miR-30b-3p hsa-miR-30c-1-3p hsa-miR-30c-2-3p hsa-miR-30c-5p hsa-miR-30d-3p hsa-miR-30e-3p hsa-miR-31-5p hsa-miR-3121-3p hsa-miR-3122 hsa-miR-3128 hsa-miR-3130-5p hsa-miR-3149 hsa-miR-3160-3p hsa-miR-3180-5p hsa-miR-320a-3p hsa-miR-324-5p hsa-miR-329-3p hsa-miR-329-5p
hsa-miR-330-5p hsa-miR-335-5p hsa-miR-338-3p hsa-miR-33a-5p hsa-miR-34a-5p hsa-miR-34b-5p hsa-miR-34c-5p hsa-miR-3609 hsa-miR-3613-3p hsa-miR-3614-5p hsa-miR-362-3p hsa-miR-3650 hsa-miR-3654 hsa-miR-3662 hsa-miR-3666 hsa-miR-3667-3p hsa-miR-3668 hsa-miR-3680-5p hsa-miR-3689a-3p hsa-miR-3689b-3p hsa-miR-3689c hsa-miR-3690 hsa-miR-372-3p hsa-miR-373-3p hsa-miR-378a-3p
hsa-miR-378b hsa-miR-378c hsa-miR-378d hsa-miR-378e hsa-miR-378f hsa-miR-378h hsa-miR-378i hsa-miR-381-3p hsa-miR-383-3p hsa-miR-3913-5p hsa-miR-3941 hsa-miR-411-5p hsa-miR-422a hsa-miR-424-5p hsa-miR-4254 hsa-miR-4282 hsa-miR-4284 hsa-miR-429 hsa-miR-4295 hsa-miR-4311 hsa-miR-433-3p hsa-miR-4418 hsa-miR-4423-5p hsa-miR-4433b-3p hsa-miR-4438
hsa-miR-4455 hsa-miR-4463 hsa-miR-4464 hsa-miR-4470 hsa-miR-4477a hsa-miR-4482-5p hsa-miR-4487 hsa-miR-4499 hsa-miR-449a hsa-miR-449b-5p hsa-miR-449c-5p hsa-miR-450a-1-3p hsa-miR-454-3p hsa-miR-455-5p hsa-miR-4639-3p hsa-miR-4659a-3p hsa-miR-4659b-3p hsa-miR-4662a-5p hsa-miR-4667-3p hsa-miR-4678 hsa-miR-4715-3p hsa-miR-4717-3p hsa-miR-4718 hsa-miR-4728-5p hsa-miR-4735-3p
hsa-miR-4735-5p hsa-miR-4742-3p hsa-miR-4748 hsa-miR-4753-3p hsa-miR-4775 hsa-miR-4778-3p hsa-miR-4789-3p hsa-miR-4796-3p hsa-miR-4798-3p hsa-miR-4799-5p hsa-miR-484 hsa-miR-486-3p hsa-miR-488-5p hsa-miR-494-3p hsa-miR-497-3p hsa-miR-4999-5p hsa-miR-504-3p hsa-miR-5089-3p hsa-miR-509-3-5p hsa-miR-509-5p hsa-miR-5094 hsa-miR-519a-3p hsa-miR-519b-3p hsa-miR-519c-3p hsa-miR-519d-3p
hsa-miR-520a-3p hsa-miR-520a-5p hsa-miR-520b-3p hsa-miR-520c-3p hsa-miR-520d-3p hsa-miR-520e-3p hsa-miR-525-5p hsa-miR-526b-3p hsa-miR-548ah-5p hsa-miR-548aj-5p hsa-miR-548aw hsa-miR-548az-5p hsa-miR-548f-5p hsa-miR-548g-5p hsa-miR-548t-5p hsa-miR-548x-5p hsa-miR-550b-3p hsa-miR-558 hsa-miR-5585-5p hsa-miR-5590-3p hsa-miR-5681b hsa-miR-5692a hsa-miR-5693 hsa-miR-570-3p hsa-miR-574-5p
hsa-miR-576-3p hsa-miR-589-3p hsa-miR-590-3p hsa-miR-603 hsa-miR-6074 hsa-miR-6089 hsa-miR-625-3p hsa-miR-627-3p hsa-miR-6501-5p hsa-miR-6511a-5p hsa-miR-6513-5p hsa-miR-6734-3p hsa-miR-6755-5p hsa-miR-6779-5p hsa-miR-6780a-3p hsa-miR-6780a-5p hsa-miR-6785-5p hsa-miR-6788-5p hsa-miR-6799-5p hsa-miR-6806-5p hsa-miR-6807-3p hsa-miR-6808-5p hsa-miR-6809-3p hsa-miR-6815-3p hsa-miR-6817-3p
hsa-miR-6846-3p hsa-miR-6867-5p hsa-miR-6868-3p hsa-miR-6872-3p hsa-miR-6873-3p hsa-miR-6875-3p hsa-miR-6881-3p hsa-miR-6883-5p hsa-miR-6887-3p hsa-miR-6893-5p hsa-miR-7106-5p hsa-miR-7110-3p hsa-miR-7151-3p hsa-miR-744-3p hsa-miR-7977 hsa-miR-8055 hsa-miR-8079 hsa-miR-8485 hsa-miR-877-3p hsa-miR-877-5p hsa-miR-887-3p hsa-miR-887-5p hsa-miR-889-3p hsa-miR-890 hsa-miR-92a-3p
hsa-miR-93-5p hsa-miR-933 hsa-miR-935 hsa-miR-940 hsa-miR-98-5p
